TG(24:0/20:4(5Z,8Z,11Z,14Z)/20:5(5Z,8Z,11Z,14Z,17Z))
Homo sapiens, Harmonizome dataset HMDB Metabolites of Enzymes

Link: http://www.hmdb.ca/metabolites/HMDB47481
Set type: metabolite
Association: protein-metabolite associations by manual literature curation
Measurement: association by literature curation

Genes (34):
- APOA5 (apolipoprotein A5)
- SLC27A1 (solute carrier family 27 member 1)
- PNLIP (pancreatic lipase)
- P4HB (prolyl 4-hydroxylase subunit beta)
- CEL (carboxyl ester lipase)
- DGAT2 (diacylglycerol O-acyltransferase 2)
- LIPF (lipase F, gastric type)
- MTTP (microsomal triglyceride transfer protein)
- MOGAT3 (monoacylglycerol O-acyltransferase 3)
- MOGAT1 (monoacylglycerol O-acyltransferase 1)
- APOC3 (apolipoprotein C3)
- APOA1 (apolipoprotein A1)
- LPL (lipoprotein lipase)
- MOGAT2 (monoacylglycerol O-acyltransferase 2)
- APOE (apolipoprotein E)
- APOB (apolipoprotein B)
- CPT1B (carnitine palmitoyltransferase 1B)
- CETP (cholesteryl ester transfer protein)
- LIPA (lipase A, lysosomal acid type)
- CD36 (CD36 molecule (CD36 blood group))
- PLB1 (phospholipase B1)
- PNLIPRP2 (pancreatic lipase related protein 2 (gene/pseudogene))
- CPT1A (carnitine palmitoyltransferase 1A)
- LIPC (lipase C, hepatic type)
- MGLL (monoglyceride lipase)
- DGAT1 (diacylglycerol O-acyltransferase 1)
- PNPLA3 (patatin like domain 3, 1-acylglycerol-3-phosphate O-acyltransferase)
- PNPLA4 (patatin like domain 4, phospholipase and triacylglycerol lipase)
- LIPG (lipase G, endothelial type)
- APOA4 (apolipoprotein A4)
- LIPE (lipase E, hormone sensitive type)
- PNLIPRP1 (pancreatic lipase related protein 1)
- CPT2 (carnitine palmitoyltransferase 2)
- CES1 (carboxylesterase 1)
